Set: Etomidate BOSS
Species: Homo sapiens
Database: Enrichr library DSigDB
Set type: genes related to a drug: targets, kinase assay hits, perturbation signatures and literature links
Resource: http://tanlab.ucdenver.edu/DSigDB/DSigDBv1.0/

Genes (27):
- ARSA (arylsulfatase A)
- BAG3 (BAG cochaperone 3)
- CFTR (CF transmembrane conductance regulator)
- CPB1 (carboxypeptidase B1)
- CYP1A2 (cytochrome P450 family 1 subfamily A member 2)
- CYP2C19 (cytochrome P450 family 2 subfamily C member 19)
- CYP3A4 (cytochrome P450 family 3 subfamily A member 4)
- DRD2 (dopamine receptor D2)
- GABRA1 (gamma-aminobutyric acid type A receptor subunit alpha1)
- GABRA2 (gamma-aminobutyric acid type A receptor subunit alpha2)
- GABRA3 (gamma-aminobutyric acid type A receptor subunit alpha3)
- GABRA4 (gamma-aminobutyric acid type A receptor subunit alpha4)
- GABRA5 (gamma-aminobutyric acid type A receptor subunit alpha5)
- GABRA6 (gamma-aminobutyric acid type A receptor subunit alpha6)
- GABRB1 (gamma-aminobutyric acid type A receptor subunit beta1)
- GABRB2 (gamma-aminobutyric acid type A receptor subunit beta2)
- GABRB3 (gamma-aminobutyric acid type A receptor subunit beta3)
- GABRD (gamma-aminobutyric acid type A receptor subunit delta)
- GABRE (gamma-aminobutyric acid type A receptor subunit epsilon)
- GABRG1 (gamma-aminobutyric acid type A receptor subunit gamma1)
- GABRG2 (gamma-aminobutyric acid type A receptor subunit gamma2)
- GABRG3 (gamma-aminobutyric acid type A receptor subunit gamma3)
- GABRP (gamma-aminobutyric acid type A receptor subunit pi)
- GABRQ (gamma-aminobutyric acid type A receptor subunit theta)
- GPR183 (G protein-coupled receptor 183)
- POMC (proopiomelanocortin)
- SLC6A3 (solute carrier family 6 member 3)
